Zika fever
Caenorhabditis elegans, Alliance of Genome Resources disease annotations

A viral infectious disease that has material basis in Zika virus (Orthoflavivirus zikaense), which is transmitted by Aedes aegypti mosquitoes and targets neural progenitor cells and neuronal cells in all stages of maturity and has symptom fever, has symptom rash, has symptom headaches and has symptom joint pain.

Identifier: DOID:0060478
Synonyms: Zika virus disease; Zika virus infection
Parent terms: is a Flavivirus Infections; is a Arbovirus Infections
Evidence codes: IEA electronic annotation

Associated genes (1):
- sta-1 (Signal transducer and activator of transcription 1): implicated via orthology, IEA based on STAT2 (Hsa)
